Organism: Homo sapiens
Source: Harmonizome dataset DisGeNET Gene-Disease Associations
Set type: disease
Association: gene-disease associations curated from genetic association studies
Measurement: genetic association by data aggregation from genome-wide association and other genetic association studies

Genes (66):
AFF4, AGTPBP1, AHDC1, APC, ARID1B, ARVCF, ASAH1, ASXL3, ATP6V1E1, CHD7, CHN1, COMT, CREBBP, EP300, FGFR2, FOXP1, GP1BB, H3-3A, HDAC4, HIRA, HOXD13, HSPG2, HYLS1, IL1B, IL6,
JMJD1C, KANSL1, KAT6A, KAT6B, KCNMA1, KIF7, KMT2A, KRT16, KRT17, KRT6A, KRT6B, LMNA, LRP4, LTBP4, MAGEL2, MECP2, MEIS2, MIPEP, MYBPC1, NFIX, ORC6, PCNT, POLR3A, POR, RPL10,
RREB1, SCARF2, SEC24C, SEMA3E, SETBP1, SOX9, TBCK, TBX1, TBX3, TCTN3, UBE3B, UFD1, UNC80, VPS13B, WFS1, WRN

Set: Laryngomalacia
Laryngomalacia is a congenital abnormality of the laryngeal cartilage in which the cartilage is floppy and prolapses over the larynx during inspiration. (Human Phenotype Ontology, HP_0001601)
Link: https://www.disgenet.org/browser/0/1/0/C0264303
